Organism: Mus musculus
Source: miEAA, NPInter mature

microRNAs (2):
mmu-miR-338-3p, mmu-miR-499-5p

microRNA set: Arpc5l
